Mayer-Rokitansky-Küster-Hauser syndrome type 2
Homo sapiens, GenCC gene-disease validity submissions

Identifier: MONDO:0010989

Genes (2):
- HNF1B (HNF1 homeobox B): supportive (autosomal dominant, Orphanet) PMID:36282544
- WNT4 (Wnt family member 4): supportive (autosomal dominant, Orphanet) PMID:18182450
